# sodium:proton antiporter activity (GO:0015385)

Organism: Caenorhabditis elegans
Source: WormEnrichr library Coexpression Predicted GO Molecular Function 2018
Set type: genes predicted for the term from their co-expression with genes already linked to it

Genes (116):
F13D11.4 kin-29 gsnl-1 vha-5 egl-44 pcp-3 fard-1 nep-2 trak-1 ptc-3 glt-1 sma-10 zipt-13 fut-1 kin-2 egl-15 kcc-2 T16G12.1 R07E3.1 ZC190.4 C18B2.5 K02G10.5 Y32F6A.4 nhl-1 lin-18
zipt-2.1 C38H2.2 pcp-4 unc-82 dapk-1 mca-2 haf-4 daf-12 inx-13 sma-5 hex-2 ctsa-3.1 C26B9.5 gpa-17 acox-1.4 lev-11 ctsa-2 kgb-1 dnbp-1 hmit-1.3 dhcr-24 alh-3 gon-1 pan-1 soc-2
ace-2 dlk-1 C05C8.7 C14H10.3 T04B8.5 best-14 F56F10.1 saeg-1 bli-3 inx-16 sdha-1 unc-53 tax-6 ges-1 mbl-1 nhr-8 pcp-1 mct-4 B0303.11 Y16B4A.2 haf-9 csq-1 pept-3 klp-4 eps-8
unc-43 gcp-2.1 blmp-1 kcc-1 cpz-2 got-1.2 F54D1.6 tdo-2 gly-5 gba-1 AC3.5 asb-2 fut-8 ads-1 mct-3 mrp-1 exc-15 abt-4 mlk-1 inx-15 inx-12 vha-16 bar-1 Y47G6A.5 cest-26
Y32F6B.1 ugt-17 vglu-2 nkb-3 atgp-1 vha-11 pept-1 itr-1 mxl-3 bcat-1 pgp-3 fshr-1 bre-1 pcp-2 cpna-1 vha-6
